Organism: Sus scrofa
Source: Gene Ontology annotations
Aspect: molecular function
Evidence codes: IBA biological aspect of ancestor; IEA electronic annotation

Genes annotated directly (6):
- ACVR1: enables, IEA
- ACVR1B: enables, IEA
- ACVR1C: enables, IBA; IEA
- ACVR2A: enables, IEA
- TGFBR1 (transforming growth factor beta receptor 1): enables, IBA
- TGFBR2 (transforming growth factor beta receptor 2): enables, IBA

GO term: activin receptor activity, type I
Combining with activin-bound type II activin receptor to initiate a change in cell activity; upon binding, acts as a downstream transducer of activin signals.
Identifier: GO:0016361
Synonyms: type I activin receptor activity
Parent terms: is a activin receptor activity
